# WFDC2

Organism: Homo sapiens
Source: Harmonizome dataset Pathway Commons Protein-Protein Interactions
Set type: interacting protein
Association: protein-protein associations from low-throughput or high-throughput protein-protein interaction data
Measurement: association by data aggregation

WAP four-disulfide core domain 2. This gene encodes a protein that is a member of the WFDC domain family. The WFDC domain, or WAP Signature motif, contains eight cysteines forming four disulfide bonds at the core of the protein, and functions as a protease inhibitor in many family members. This gene is expressed in pulmonary epithelial cells, and was also found to be expressed in some ovarian cancers. The encoded protein is a small secretory protein, which may be involved in sperm maturation. [provided by RefSeq, Jul 2008] (NCBI Entrez Gene Database, 10406)

Genes (7):
AZGP1 BPIFA1 BPIFB1 IKBIP LTF PTN TCN1

Link: http://www.ncbi.nlm.nih.gov/gene/10406
